# meiotic nuclear membrane microtubule tethering complex

Organism: Schizosaccharomyces pombe
Source: Gene Ontology annotations
Aspect: cellular component
Evidence codes: IBA biological aspect of ancestor; IEA electronic annotation; IPI physical interaction

A nuclear membrane protein complex which connects the nuclear outer and inner membranes together, and links links the nuclear lumen to cytoplasmic microtubules during meiosis.

Genes annotated directly (3):
- kms1 (protein Kms1): part of, IPI with sad1 PMID:14655046
- kms2 (protein Kms2): part of, IPI with sad1 PMID:14655046; IEA
- sad1 (protein Sad1): part of, IPI with kms2 PMID:14655046; IBA

Identifier: GO:0034993
Synonyms: LINC complex; LInker of Nucleoskeleton and Cytoskeleton complex; SUN-KASH complex
Parent terms: is a nuclear membrane microtubule tethering complex; part of microtubule organizing center attachment site
Child terms with annotated genes: Sad1-Kms1 LINC complex (2)
